Relations of Homo sapiens RFXANK in MSigDB transcription factor motif sets, through Pathway Commons

RFXANK has its expression controlled by ALX1; ELK1; NRF1; TRAF4; VSX1.